Organism: Gallus gallus
Source: Gene Ontology annotations
Aspect: molecular function
Evidence codes: IDA direct assay; IEA electronic annotation; ISS sequence or structural similarity; NAS non-traceable author statement

Genes annotated directly (5):
- CHRNB2 (cholinergic receptor nicotinic beta 2 subunit): enables, IEA
- CHRND (cholinergic receptor nicotinic delta subunit): contributes to, IEA
- CHRNA7 (cholinergic receptor nicotinic alpha 7 subunit): enables, ISS PMID:8145738
- A0A8V0X5B8: enables, IEA
- CHRNA1 (cholinergic receptor nicotinic alpha 1 subunit): contributes to, IEA

Complexes and other annotated entities (8):
- Muscle-type nicotinic acetylcholine receptor complex, alpha1-beta1-delta-gamma: enables, NAS PMID:22841691
- Neuronal nicotinic acetylcholine receptor complex, 2xalpha4-3xbeta2: enables, IDA PMID:10908297
- Neuronal nicotinic acetylcholine receptor complex, 3xalpha4-2xbeta2: enables, IDA PMID:10908297
- Neuronal nicotinic acetylcholine receptor complex, alpha3-alpha6-beta2-beta3: enables, ISS
- Neuronal nicotinic acetylcholine receptor complex, alpha3-alpha6-beta4: enables, ISS
- Neuronal nicotinic acetylcholine receptor complex, alpha7: enables, IDA PMID:9215704
- Neuronal nicotinic acetylcholine receptor complex, alpha9: enables, IDA PMID:25193338
- Neuronal nicotinic acetylcholine receptor complex, alpha9-alpha10: enables, IDA PMID:25193338

GO term: acetylcholine binding
Binding to acetylcholine, an acetic acid ester of the organic base choline that functions as a neurotransmitter, released at the synapses of parasympathetic nerves and at neuromuscular junctions.
Identifier: GO:0042166
Parent terms: is a cation binding
